# progesterone receptor signaling pathway

Organism: Homo sapiens
Source: miEAA, miRPathDB GO Biological process mature

microRNAs (1):
- hsa-miR-27a-3p
